# structure-specific dna binding

Organism: Homo sapiens
Source: Harmonizome dataset GO Molecular Function Annotations 2015
Set type: molecular function

Interacting selectively and non-covalently with DNA of a specific structure or configuration e.g. triplex DNA binding or bent DNA binding. (Gene Ontology, GO_0043566)

Genes (242):
ACTB, ACTL6A, AFF3, AIM2, AKAP8, ALYREF, ANXA1, APEX1, APTX, ASCL1, ATOH1, BCL6, BLM, BRCA2, CDC45, CDX2, CEBPG, CGGBP1, CHD4, CLOCK, CNBP, CRY1, CRY2, CTC1, CTCF,
CTNNB1, DDX11, DDX60, DHX36, EGFR, EGR1, ELK1, ENDOV, EP300, ERCC1, ERCC4, ERCC5, EXO1, EZH2, FAN1, FEN1, FEV, FOS, FOSB, FOSL2, FOXC2, FOXD3, FOXO3, FUBP1, GATA1,
GATAD2B, GRHL1, GRHL2, GRHL3, H1-0, H1-1, H1-2, H1-3, H1-4, H1-5, H1-8, H2AZ1, H3-5, HDAC1, HDAC2, HDAC3, HES2, HES5, HLF, HMGA2, HMGB1, HMGB2, HMGB3, HMGN1, HMGN2,
HMGN3, HMGN4, HMGN5, HNRNPA1, HNRNPA2B1, HNRNPC, HNRNPK, HSPD1, IFI16, IGHMBP2, INSM1, JCHAIN, JDP2, JUN, JUNB, JUND, KIN, KLF4, LONP1, LRPPRC, LSM14A, MACROH2A1, MACROH2A2, MBD2, MBD3,
MCM4, MCM6, MCM7, MECP2, MED1, MEIOB, MEN1, MLH1, MLH3, MRE11, MSH2, MSH3, MSH4, MSH5, MSH6, MTA2, MTERF1, MTERF2, MTERF3, MTERF4, MYOD1, MYOG, NABP1, NABP2, NEIL3,
NEUROD1, NEUROG3, NFIB, NFIC, NFKB1, NKAP, NKX2-8, NOTCH1, NR0B1, NR1H4, NR5A1, NTHL1, PARK7, PAX4, PAX6, PCBP1, PCNA, PER1, PIF1, PITX2, PMS1, PMS2, PNKP, POLR2D, POLR2G,
POT1, POU3F4, PPARGC1A, PSIP1, PURA, PURB, RAD18, RAD23A, RAD23B, RAD51, RAD51AP1, RAD51B, RAD51C, RAD51D, RARA, RBBP4, RBMS1, RCC1, RECQL4, RFC1, RIGI, RPA1, RPA2, RPA3, RPA4,
RTF1, RUVBL2, RXRA, SAFB, SATB1, SETMAR, SMAD2, SMAD3, SMARCA4, SMARCB1, SMARCC1, SMARCC2, SMARCD2, SMARCE1, SP1, SP3, SPEN, SRF, SSBP1, SSBP2, SSBP3, SSBP4, STAT1, STAT5B, STN1,
STRA13, SUB1, SWSAP1, TARDBP, TDG, TDP1, TDP2, TEF, TEN1, TERF1, TERF2, TET1, THRA, THRB, TP63, TP73, TREX1, TSN, TSNAX, TWNK, UHRF1, USF1, USF2, VAX1, VAX2,
WBP11, WBP2, WRN, XPC, XRCC2, XRCC3, XRCC5, XRCC6, YBX1, YBX3, YY1, ZBP1, ZBTB16, ZEB1, ZIC2, ZNF148, ZNF638

Link: http://amigo.geneontology.org/amigo/term/GO:0043566
